Gene set: evi1
Organism: Homo sapiens
Source: Harmonizome dataset GeneRIF Biological Term Annotations
Set type: biological term
Association: gene-biological term associations from literature-supported statements describing functions of genes
Measurement: association by literature curation

Genes (37):
- ABL1 (ABL proto-oncogene 1, non-receptor tyrosine kinase)
- AKT1 (AKT serine/threonine kinase 1)
- BAALC (BAALC binder of MAP3K1 and KLF4)
- BABAM2 (BRISC and BRCA1 A complex member 2)
- BCL2L1 (BCL2 like 1)
- BCR (BCR activator of RhoGEF and GTPase)
- CDKN1A (cyclin dependent kinase inhibitor 1A)
- E2F1 (E2F transcription factor 1)
- EHMT2 (euchromatic histone lysine methyltransferase 2)
- ELK1 (ETS transcription factor ELK1)
- ERG (ETS transcription factor ERG)
- FOS (Fos proto-oncogene, AP-1 transcription factor subunit)
- GATA2 (GATA binding protein 2)
- HIC1 (HIC ZBTB transcriptional repressor 1)
- KAT2B (lysine acetyltransferase 2B)
- KRAS (KRas proto-oncogene, GTPase)
- MECOM (MDS1 and EVI1 complex locus)
- MIR1-2 (microRNA 1-2)
- MIR133B (microRNA 133b)
- MIR206 (microRNA 206)
- MIR96 (microRNA 96)
- MN1 (MN1 proto-oncogene, transcriptional regulator)
- MSI2 (musashi RNA binding protein 2)
- MTOR (mechanistic target of rapamycin kinase)
- NEWENTRY
- PBX1 (PBX homeobox 1)
- PRDM16 (PR/SET domain 16)
- PRKCD (protein kinase C delta)
- PTEN (phosphatase and tensin homolog)
- RUNX1 (RUNX family transcription factor 1)
- SIRT1 (sirtuin 1)
- SMARCA4 (SWI/SNF related BAF chromatin remodeling complex subunit ATPase 4)
- SPI1 (Spi-1 proto-oncogene)
- SUV39H1 (SUV39H1 histone lysine methyltransferase)
- TGFB1 (transforming growth factor beta 1)
- TP53 (tumor protein p53)
- TP63 (tumor protein p63)
